Organism: Drosophila melanogaster
Source: Alliance of Genome Resources curated wild-type expression

Genes expressed here (253):
- fkh: (embryonic stage 14, immunohistochemistry) PMID:21698206; (embryonic stage, in situ reporter) PMID:10349623; 9 more
- uif: (larval stage, immunohistochemistry) PMID:19818339; (embryonic stage, immunohistochemistry) PMID:19818339
- Hmgcr: (embryonic stage, RNA in situ) PMID:9853754
- sktl (skittles): (embryonic stage 17, RNA in situ) PMID:9832529; (embryonic stage 13, RNA in situ) PMID:9832529
- otk: (embryonic stage 13, immunohistochemistry) PMID:1371458
- Myo31DF: (late embryonic stage, immunohistochemistry) PMID:7589814
- byn: (embryonic stage 14, in situ reporter) PMID:33213520; (embryonic stage, immunohistochemistry) PMID:7958884; 1 more
- Ilp7: (larval stage, immunohistochemistry) PMID:18336071
- Seipin: (embryonic stage, RNA in situ) PMID:21533227
- flz (filzig): (embryonic stage 15, RNA in situ) PMID:29309404; (embryonic stage 16, RNA in situ) PMID:29309404
- Ide (Insulin degrading metalloproteinase): (third instar larval stage, in situ reporter) PMID:24430872
- InR (Insulin-like receptor): (embryonic stage, immunohistochemistry) PMID:7628438
- CG10086: (third instar larval stage, in situ reporter) PMID:26102525
- kcc: (dorsal closure stage, RNA in situ) PMID:19828839; (embryonic stage 12, RNA in situ) PMID:19828839; 5 more
- Ubx: (embryonic stage 17, in situ reporter) PMID:1680046; (embryonic stage 16, in situ reporter) PMID:1680046; 5 more
- fray: (embryonic stage 13, RNA in situ) PMID:11163267; (embryonic stage 15, RNA in situ) PMID:11163267; 5 more
- stac: (embryonic stage 16, in situ reporter) PMID:27323327; (embryonic stage 17, in situ reporter) PMID:27323327
- trn: (embryonic stage 15, northern) PMID:8253267; (embryonic stage 16, northern) PMID:8253267
- Syn1: (embryonic stage, RNA in situ) PMID:15161095
- klu: (wandering third instar larval stage, in situ reporter)
- drd: (third instar larval stage, immunohistochemistry) PMID:22010830
- alpha-Cat: (embryonic stage 16, immunohistochemistry) PMID:8501118
- kay: (embryonic stage 15, northern) PMID:2116361
- Dg: (embryonic stage 16, immunohistochemistry) PMID:18820475; (embryonic stage, RNA in situ) PMID:15161095; 3 more
- scf: (larval stage, immunohistochemistry) PMID:9774687
- bowl: (embryonic stage 11, northern) PMID:8670819; (embryonic stage 9, northern) PMID:8670819; 3 more
- GILT1: (wandering third instar larval stage, in situ reporter)
- l(2)gl: (larval stage, western) PMID:12222562
- Oda (Ornithine decarboxylase antizyme): (embryonic stage 16, in situ reporter) PMID:7789767
- Wee1: (embryonic stage 14, RNA in situ) PMID:8573790
- mam: (embryonic stage 17, immunohistochemistry) PMID:8725234; (embryonic stage 8, immunohistochemistry) PMID:8725234; 2 more
- sqh: (embryonic stage 14, immunohistochemistry) PMID:20920606
- drm: (embryonic stage 15, in situ reporter) PMID:23853710; (embryonic stage 14, in situ reporter) PMID:23853710
- kraken: (third instar larval stage, RNA in situ) PMID:9831651
- Mef2: (embryonic stage 17, in situ reporter) PMID:17457927; (embryonic stage 16, in situ reporter) PMID:17457927
- kune (kune-kune): (embryonic stage 16, immunohistochemistry) PMID:20407131; (embryonic stage 14, immunohistochemistry) PMID:20407131; 2 more
- ken: (embryonic stage 16, RNA in situ) PMID:10349629; (wandering third instar larval stage, in situ reporter)
- dpp: (embryonic stage 15, RNA in situ) PMID:1983114; (embryonic stage 14, RNA in situ) PMID:1983114; 2 more
- kis: (wandering third instar larval stage, in situ reporter); (embryonic stage, in situ reporter)
- fz2: (embryonic stage 16, immunohistochemistry) PMID:8717036; (embryonic stage 14, RNA in situ) PMID:8717036; 8 more
- l(2)08492: (wandering third instar larval stage, in situ reporter)
- trol: (embryonic stage 16, immunohistochemistry) PMID:10824099; (embryonic stage 16, RNA in situ) PMID:10824099; 2 more
- mys: (embryonic stage, protein expression) PMID:1427041
- D (Dichaete): (embryonic stage 13, RNA in situ) PMID:8951062
- ect: (embryonic stage 16, RNA in situ) PMID:29309404
- Inx2: (embryonic stage 17, RNA in situ) PMID:10352230; (embryonic stage 16, RNA in situ) PMID:10352230
- Gli: (embryonic stage, immunohistochemistry) PMID:7539719
- Stat92E: (embryonic stage 15, northern) PMID:8608596; (embryonic stage 16, RNA in situ) PMID:8608596; 2 more
- put: (embryonic stage 14, northern) PMID:8415726; (embryonic stage 12, immunohistochemistry) PMID:8415726; 12 more
- dmGlut: (embryonic stage, in situ reporter); (wandering third instar larval stage, in situ reporter)
- Tl: (embryonic stage, in situ reporter) PMID:1505024
- cdi: (embryonic stage 13, in situ reporter) PMID:10390152
- Ac76E (Adenylyl cyclase 76E): (embryonic stage 17, RNA in situ) PMID:19651894; (embryonic stage 16, RNA in situ) PMID:19651894
- spz6: (embryonic stage 16, RNA in situ) PMID:11536362
- vig (vasa intronic gene): (wandering third instar larval stage, in situ reporter)
- sina: (third instar larval stage, immunohistochemistry) PMID:2146028
- ms(3)98B: (embryonic stage, in situ reporter)
- bap (bagpipe): (embryonic stage 11, northern) PMID:8101173; (embryonic stage 13, northern) PMID:8101173; 3 more
- Herp: (wandering third instar larval stage, in situ reporter)
- sqz: (wandering third instar larval stage, in situ reporter)
- ATP7: (third instar larval stage, in situ reporter) PMID:18321764
- Socs36E: (embryonic stage 16, RNA in situ) PMID:12101419; (embryonic stage 13, RNA in situ) PMID:23946443; 3 more
- tkv: (embryonic stage 16, RNA in situ) PMID:8044838
- TyrRII: (third instar larval stage, RT-PCR) PMID:25743690
- Cyp49a1: (embryonic stage 15, RNA in situ) PMID:19289821; (third instar larval stage, RNA in situ) PMID:19289821; 3 more
- Gcn2: (embryonic stage 14, northern) PMID:9139706
- wat: (embryonic stage 13, RNA in situ) PMID:24183938
- for: (third instar larval stage, in situ reporter) PMID:30303018
- ich: (embryonic stage 16, in situ reporter) PMID:29309404
- Amph: (embryonic stage 16, RNA in situ) PMID:10607911
- lilli: (embryonic stage, in situ reporter)
- Cyp301a1: (embryonic stage 13, RNA in situ) PMID:19289821; (embryonic stage 13, RNA in situ) PMID:22574182; 11 more
- Mmp1: (embryonic stage, immunohistochemistry) PMID:18045838; (embryonic stage 16, RNA in situ) PMID:12530966
- ftz: (embryonic stage 16, western) PMID:3049237; (embryonic stage 15, western) PMID:3049237
- bab1: (embryonic stage 17, in situ reporter) PMID:2827169; (embryonic stage, in situ reporter) PMID:2558050
- dpa: (embryonic stage 17, RNA in situ) PMID:7489728; (embryonic stage 14, RNA in situ) PMID:7489728; 3 more
- CG11825: (embryonic stage 15, RNA in situ) PMID:23841016; (embryonic stage 14, RNA in situ) PMID:23841016; 1 more
- Cyp6a17: (third instar larval stage, RNA in situ) PMID:19289821
- zfh2: (embryonic stage 15, RNA in situ) PMID:1680377; (embryonic stage 15, immunohistochemistry) PMID:1680377
- retn: (embryonic stage 15, immunohistochemistry) PMID:12141428; (embryonic stage 16, immunohistochemistry) PMID:12141428; 2 more
- Pgant8: (embryonic stage 15, RNA in situ) PMID:16251381; (embryonic stage 14, RNA in situ) PMID:16251381
- sgg: (embryonic stage 16, in situ reporter) PMID:32760087
- Cyp4aa1: (embryonic stage 15, RNA in situ) PMID:19289821; (embryonic stage 14, RNA in situ) PMID:19289821; 3 more
- pit: (embryonic stage 16, RNA in situ) PMID:9716523
- Vha55: (wandering third instar larval stage, in situ reporter)
- Lapsyn: (embryonic stage 17, RNA in situ) PMID:21422168; (embryonic stage 15, RNA in situ) PMID:21422168; 1 more
- p53: (embryonic stage 16, northern) PMID:10778859; (embryonic stage 16, RNA in situ) PMID:10778859; 1 more
- Rab11: (embryonic stage 14, immunohistochemistry) PMID:19015884; (embryonic stage 15, immunohistochemistry) PMID:19015884; 2 more
- TyrR: (third instar larval stage, RT-PCR) PMID:25743690
- Ptp4E: (embryonic stage 16, RNA in situ) PMID:18237413; (embryonic stage 14, RNA in situ) PMID:18237413; 2 more
- lncRNA:Hsromega: (third instar larval stage, RNA in situ) PMID:8641048
- Sdc: (embryonic stage 16, immunohistochemistry) PMID:8159748
- tws: (embryonic stage 17, RNA in situ) PMID:8382567
- Rnp4F: (embryonic stage 16, RNA in situ) PMID:8983176; (embryonic stage 14, RNA in situ) PMID:8983176; 1 more
- Dys: (embryonic stage 16, RNA in situ) PMID:15161095
- l(3)10112: (wandering third instar larval stage, in situ reporter)
- l(3)03076: (wandering third instar larval stage, in situ reporter)
- Vha68-2: (embryonic stage, in situ reporter); (wandering third instar larval stage, in situ reporter)
- Syx1A: (wandering third instar larval stage, in situ reporter)
- vib: (wandering third instar larval stage, in situ reporter)
- caps: (wandering third instar larval stage, in situ reporter)
- Pgd: (third instar larval stage, in situ reporter) PMID:1765265
- mor: (embryonic stage 15, immunohistochemistry) PMID:9891050; (embryonic stage 16, immunohistochemistry) PMID:9891050; 20 more
- slmb: (wandering third instar larval stage, in situ reporter)
- Shark: (embryonic stage, immunohistochemistry) PMID:7892198
- trx: (wandering third instar larval stage, in situ reporter)
- 14-3-3zeta: (wandering third instar larval stage, in situ reporter); (embryonic stage, in situ reporter)
- CG7881: (embryonic stage 17, RNA in situ) PMID:18255354; (embryonic stage 16, RNA in situ) PMID:18255354
- Ser (Serrate): (embryonic stage, transcript expression) PMID:1840519; (embryonic stage, transcript expression) PMID:2125287; 1 more
- 18w: (embryonic stage 15, RNA in situ) PMID:7600965; (embryonic stage 14, in situ reporter) PMID:7600965; 3 more
- pyr: (embryonic stage 17, RNA in situ) PMID:15075295; (embryonic stage 15, RNA in situ) PMID:15075295; 1 more
- l(3)mbt: (embryonic stage 16, RNA in situ) PMID:8555106; (third instar larval stage, RNA in situ) PMID:8555106
- cad (caudal): (embryonic stage 17, RNA in situ) PMID:3014511
- vri: (embryonic stage 15, immunohistochemistry) PMID:20507356
- Fkbp12: (embryonic stage 17, immunohistochemistry) PMID:30637096
- Ttd14: (wandering third instar larval stage, in situ reporter)
- dsx-c73A: (embryonic stage 17, RNA in situ) PMID:18351665; (embryonic stage 17, immunohistochemistry) PMID:18351665; 4 more
- vvl (ventral veins lacking): (embryonic stage 13, immunohistochemistry) PMID:7828848; (embryonic stage 15, immunohistochemistry) PMID:7828848; 2 more
- Kdm2: (third instar larval stage, in situ reporter) PMID:9405303
- Lgr4: (wandering third instar larval stage, RT-PCR) PMID:25064813
- mthl1: (embryonic stage 15, RNA in situ) PMID:22711569; (embryonic stage 16, RNA in situ) PMID:22711569; 2 more
- Sans: (embryonic stage 16, RNA in situ) PMID:19270738; (embryonic stage 11, RNA in situ) PMID:19270738; 5 more
- Poxm: (embryonic stage 15, immunohistochemistry) PMID:17942482; (embryonic stage 16, immunohistochemistry) PMID:17942482; 6 more
- Nup154: (embryonic stage 16, northern) PMID:10511559; (embryonic stage 14, northern) PMID:10511559; 6 more
- Atpalpha: (wandering third instar larval stage, in situ reporter)
- pasi1: (embryonic stage 15, RNA in situ) PMID:26329602; (embryonic stage 16, RNA in situ) PMID:26329602; 5 more
- sano: (embryonic stage, RNA in situ) PMID:19956736; (embryonic stage, in situ reporter) PMID:19956736
- Piezo: (third instar larval stage, in situ reporter) PMID:22343891
- zip: (wandering third instar larval stage, in situ reporter)
- wg: (embryonic stage, RNA in situ) PMID:16453776
- Src42A: (embryonic stage 14, northern) PMID:8682295; (embryonic stage 13, northern) PMID:8682295; 3 more
- arm: (embryonic stage 13, immunohistochemistry) PMID:2225066
- l(3)03773: (wandering third instar larval stage, in situ reporter)
- CASK: (embryonic stage 14, northern) PMID:8617233
- Np: (embryonic stage 15, RNA in situ) PMID:30601807; (embryonic stage 13, in situ reporter) PMID:30601807; 6 more
- obst-A (obstructor-A): (embryonic stage 16, immunohistochemistry); (embryonic stage 17, RNA in situ); 6 more
- htl: (embryonic stage 12, RNA in situ) PMID:8330538; (embryonic stage 13, RNA in situ) PMID:8330538
- smash (smallish): (embryonic stage 15, immunohistochemistry) PMID:29358210
- Hr39: (embryonic stage, northern) PMID:8382937
- Egfr: (embryonic stage 13, immunohistochemistry) PMID:2226203
- Delta (delta): (embryonic stage, transcript expression) PMID:16453806; (embryonic stage, immunohistochemistry) PMID:8330521
- amd: (embryonic stage 16, RNA in situ) PMID:7729591; (embryonic stage 17, RNA in situ) PMID:7729591
- sgl: (embryonic stage 17, RNA in situ) PMID:9272947; (embryonic stage 16, RNA in situ) PMID:9272947
- CycE: (embryonic stage, RNA in situ) PMID:8156587; (embryonic stage, in situ reporter)
- garz: (embryonic stage 11, RNA in situ) PMID:22302994; (embryonic stage 10, RNA in situ) PMID:22302994
- jing (jing): (embryonic stage, in situ reporter) PMID:8104141; (embryonic stage, RNA in situ) PMID:8104141
- mir-375: (embryonic stage 13, RNA in situ) PMID:16330759
- bark: (embryonic stage 13, immunohistochemistry) PMID:25704509; (embryonic stage 13, immunohistochemistry) PMID:25982676; 14 more
- Myo61F: (late embryonic stage, immunohistochemistry) PMID:7589814
- salm: (embryonic stage 13, northern) PMID:16453821
- Lgr3: (wandering third instar larval stage, RT-PCR) PMID:25064813
- ft: (embryonic stage, RNA in situ) PMID:1959133
- Pgant5: (embryonic stage 14, RNA in situ) PMID:16251381; (embryonic stage 15, RNA in situ) PMID:16251381
- sim: (embryonic stage 13, in situ reporter) PMID:17241775; (embryonic stage 14, in situ reporter) PMID:17241775; 2 more
- Pgant1: (embryonic stage 15, RNA in situ) PMID:16251381; (embryonic stage 14, RNA in situ) PMID:16251381
- Octbeta2R: (third instar larval stage, RT-PCR) PMID:25743690
- Scgalpha: (embryonic stage, RNA in situ) PMID:15161095
- RpL40: (third instar larval stage, northern) PMID:1381584
- Nsf2: (embryonic stage, RNA in situ) PMID:7624376
- ci: (embryonic stage, RNA in situ) PMID:2166702
- l(2)00297: (embryonic stage, in situ reporter)
- Pgant35A: (embryonic stage 15, RNA in situ) PMID:16251381; (embryonic stage 14, RNA in situ) PMID:16251381
- tw (twisted): (embryonic stage 14, RNA in situ) PMID:16219785
- Mab66B2: (embryonic stage 15, protein expression) PMID:1431850; (embryonic stage 16, protein expression) PMID:1431850
- ptc: (embryonic stage, transcript expression) PMID:2582494
- l(2)s4199 (lethal (2) s4199): (wandering third instar larval stage, in situ reporter)
- LamC: (embryonic stage 13, northern) PMID:7593280
- PPP1R15: (embryonic stage 10, RNA in situ) PMID:23418347; (late extended germ band stage, RNA in situ) PMID:23418347; 4 more
- vari: (embryonic stage 14, immunohistochemistry) PMID:17267446; (embryonic stage 14, immunohistochemistry) PMID:18847477; 6 more
- Nrg: (embryonic stage 15, immunohistochemistry) PMID:2805067; (embryonic stage 17, immunohistochemistry) PMID:2805067; 1 more
- cora (coracle): (embryonic stage 12, immunohistochemistry) PMID:8162854; (embryonic stage 16, immunohistochemistry) PMID:21613501; 6 more
- Nrx-IV: (embryonic stage 11, northern) PMID:8978610; (embryonic stage 16, immunohistochemistry) PMID:21613501; 7 more
- MFS9: (embryonic stage 17, RNA in situ) PMID:18255354
- Fur1: (embryonic stage, RNA in situ) PMID:8491178; (embryonic stage, RNA in situ) PMID:1545235
- gcl: (embryonic stage, northern) PMID:1380406
- kri: (wandering third instar larval stage, RNA in situ) PMID:26271729
- grh: (larval stage, immunohistochemistry) PMID:9343437; (larval stage, in situ reporter) PMID:9343437; 2 more
- corto: (wandering third instar larval stage, in situ reporter)
- Gdap1: (first instar larval stage, in situ reporter) PMID:25122658; (embryonic stage 17, in situ reporter) PMID:25122658
- nec (necrotic): (larval stage, RNA in situ) PMID:19557185
- mthl9: (embryonic stage 13, RNA in situ) PMID:22711569; (embryonic stage 16, RNA in situ) PMID:22711569; 2 more
- Lkr: (third instar larval stage, in situ reporter) PMID:30457986
- rt: (embryonic stage 14, RNA in situ) PMID:16219785
- Nsun2: (dorsal closure stage, RNA in situ) PMID:22541559; (embryonic stage 14, RNA in situ) PMID:22541559; 5 more
- Hsp110: (third instar larval stage, in situ reporter) PMID:10767537
- dlt: (embryonic stage, immunohistochemistry) PMID:10102271
- Fmr1: (embryonic stage 17, immunohistochemistry) PMID:12460546; (embryonic stage 16, immunohistochemistry) PMID:12460546
- Cht2: (embryonic stage 13, immunohistochemistry) PMID:27832982; (embryonic stage 15, immunohistochemistry) PMID:27832982; 3 more
- tnc (tenectin): (embryonic stage 15, immunohistochemistry) PMID:22876194; (embryonic stage 15, RNA in situ) PMID:22876194
- spi: (embryonic stage, in situ reporter)
- Zip89B: (third instar larval stage, in situ reporter) PMID:26545796
- ms(2)30C: (wandering third instar larval stage, in situ reporter)
- vn: (wandering third instar larval stage, in situ reporter)
- Atf3: (wandering third instar larval stage, in situ reporter) PMID:22851689
- Chc: (dorsal closure stage, immunohistochemistry) PMID:19577664; (embryonic stage 13, RNA in situ) PMID:19577664; 14 more
- emp: (embryonic stage 15, RNA in situ) PMID:7693949; (dorsal closure stage, RNA in situ) PMID:7693949; 6 more
- dia: (embryonic stage 17, immunohistochemistry) PMID:19531358; (embryonic stage 15, RNA in situ) PMID:19531358; 6 more
- cuc: (wandering third instar larval stage, in situ reporter)
- Arp2: (embryonic stage 16, in situ reporter) PMID:8849894; (embryonic stage 16, RNA in situ) PMID:8849894
- sd: (embryonic stage 13, RNA in situ) PMID:18987343; (embryonic stage 16, in situ reporter) PMID:18987343
- Spn88Ea: (embryonic stage 17, immunohistochemistry) PMID:18956323; (embryonic stage 16, immunohistochemistry) PMID:18956323
- hth: (embryonic stage 16, immunohistochemistry) PMID:23821438
- Dcp-1: (embryonic stage 17, RNA in situ) PMID:8999799; (embryonic stage 16, RNA in situ) PMID:8999799
- sinu: (wandering third instar larval stage, in situ reporter)
- otp (orthopedia): (embryonic stage, in situ reporter) PMID:8104774; (embryonic stage 14, immunohistochemistry) PMID:33213520; 1 more
- mir-10: (embryonic stage 14, RNA in situ) PMID:22393361; (embryonic stage 16, RNA in situ) PMID:22393361; 1 more
- veli: (embryonic stage 15, immunohistochemistry) PMID:18177979
- Fas3: (embryonic stage 14, immunohistochemistry) PMID:23946443; (embryonic stage 12, RNA in situ) PMID:23946443; 5 more
- Slc45-1: (embryonic stage 17, immunohistochemistry) PMID:21586609
- l(3)02104: (wandering third instar larval stage, in situ reporter)
- emb: (embryonic stage, immunohistochemistry) PMID:10924475
- RpL3 (Ribosomal protein L3): (embryonic stage, RNA in situ) PMID:9661671
- Pka-C1: (wandering third instar larval stage, in situ reporter); (embryonic stage, in situ reporter)
- hh: (embryonic stage, RNA in situ) PMID:1340474; (embryonic stage, RNA in situ) PMID:1280560; 1 more
- sc: (embryonic stage, protein expression) PMID:7600969
- pasi2: (embryonic stage 14, RNA in situ) PMID:26329602; (dorsal closure stage, RNA in situ) PMID:26329602; 5 more
- gbb: (embryonic stage 13, RNA in situ) PMID:1601181; (embryonic stage 14, RNA in situ) PMID:1601181; 2 more
- Picot: (embryonic stage 17, RNA in situ) PMID:18255354
- insc: (embryonic stage 17, immunohistochemistry) PMID:8626022; (embryonic stage 15, in situ reporter) PMID:8626022; 7 more
- jim: (embryonic stage 15, immunohistochemistry) PMID:10446279
- vtd: (embryonic stage 13, northern) PMID:10854781; (embryonic stage 12, northern) PMID:10854781; 2 more
- RhoGEF2: (wandering third instar larval stage, in situ reporter)
- pes: (wandering third instar larval stage, RNA in situ) PMID:21948708; (third instar - cleared gut stage, RNA in situ) PMID:21948708
- l(2)01482: (embryonic stage 11, in situ reporter); (wandering third instar larval stage, in situ reporter); 13 more
- Dr: (embryonic stage, northern) PMID:7556942
- shg: (embryonic stage, in situ reporter); (embryonic stage, immunohistochemistry) PMID:7958432; 1 more
- C3G: (embryonic stage 14, RNA in situ) PMID:9878058
- Wnt4: (embryonic stage 14, RNA in situ) PMID:7867502
- Pgant7: (embryonic stage 14, RNA in situ) PMID:16251381; (embryonic stage 15, RNA in situ) PMID:16251381
- Pax: (embryonic stage 16, RNA in situ) PMID:11179695
- emc (extra macrochaetae): (gastrula stage, northern) PMID:7947322; (embryonic stage 5, northern) PMID:7947322; 5 more
- hid: (wandering third instar larval stage, in situ reporter)
- Abd-B: (embryonic stage 13, protein expression) PMID:2573526; (embryonic stage 14, protein expression) PMID:2573526
- ogre: (embryonic stage 17, RNA in situ) PMID:10352230; (embryonic stage 16, RNA in situ) PMID:10352230
- ths: (embryonic stage 15, RNA in situ) PMID:15075295; (embryonic stage 16, RNA in situ) PMID:15075295; 1 more
- Fas2 (Fasciclin 2): (embryonic stage 15, in situ reporter) PMID:2509189
- CG5065: (embryonic stage 16, RNA in situ) PMID:28369060
- sas: (embryonic stage 14, RNA in situ) PMID:1339334; (embryonic stage 15, RNA in situ) PMID:1339334; 4 more
- bs (blistered): (embryonic stage 15, immunohistochemistry) PMID:7600954; (embryonic stage 15, RNA in situ) PMID:7600954; 6 more
- Pgant9: (wandering third instar larval stage, RT-PCR) PMID:30158631
- Ddc: (larval stage, in situ reporter) PMID:9343437; (embryonic stage, in situ reporter) PMID:9343437
- crb: (embryonic stage, transcript expression) PMID:2344615; (embryonic stage 16, immunohistochemistry) PMID:21172808; 4 more
- didum: (embryonic stage 16, northern) PMID:9536440
- Pgant6: (embryonic stage 15, RNA in situ) PMID:16251381; (embryonic stage 14, RNA in situ) PMID:16251381
- Hml: (third instar larval stage, in situ reporter) PMID:20540764
- schlank: (embryonic stage 15, RNA in situ) PMID:21907829; (embryonic stage 14, immunohistochemistry) PMID:21907829; 2 more
- TkR99D: (embryonic stage 16, immunohistochemistry) PMID:16193493
- Hmbs: (wandering third instar larval stage, in situ reporter)
- Pvf2: (embryonic stage, in situ reporter) PMID:18284659
- Mipp1: (embryonic stage 16, immunohistochemistry) PMID:26628373; (embryonic stage 16, RNA in situ) PMID:26628373; 2 more
- a: (embryonic stage 17, immunohistochemistry) PMID:10790336; (embryonic stage 15, immunohistochemistry) PMID:10790336; 8 more
- Cyp4c3: (third instar larval stage, RNA in situ) PMID:19289821
- Cbl: (embryonic stage 15, western) PMID:9178769

Further genes annotated to more specific terms (20):
- robo1 (roundabout 1)
- robo2 (roundabout 2)
- hry (hairy)
- Itgbn (Integrin betanu subunit)
- Plod (procollagen lysyl hydroxylase)
- NKCC (sodium potassium chloride cotransporter)
- heca (headcase)
- EcR (Ecdysone receptor)
- Orct (Organic cation transporter)
- knrl (knirps-like)
- tsh (teashirt)
- en (engrailed)
- Su(H) (Suppressor of Hairless)
- dsb (debris buster)
- RNaseZ (Ribonuclease Z)
- Srrm1 (Serine-arginine repetitive matrix 1)
- N (Notch)
- how (held out wings)
- ap (apterous)
- sli (slit)

Structure: embryonic/larval hindgut
Posterior part of the embryonic/larval alimentary canal, composed of pylorus (anterior), ileum and rectum (posterior) (Cohen et al., 2020).
Identifier: FBbt:00001891
Synonyms: hindintestine; larval hindgut
Parent terms: is a hindgut; part of embryonic/larval gut
Child terms with annotated genes: larval hindgut imaginal ring (12); embryonic/larval rectum (15); embryonic/larval pylorus (1); embryonic/larval ileum (5); embryonic/larval hindgut epithelium (5); somatic cell of embryonic/larval hindgut (4)
